Relations of Homo sapiens HNRNPCP2 in curated interaction databases, through Pathway Commons

HNRNPCP2 interacts with DDX39A (BioGRID) [PMID 32393512]; TRIM25 (BioGRID) [PMID 29117863].